phosphate ion binding
Homo sapiens, Harmonizome dataset GO Molecular Function Annotations 2015

Interacting selectively and non-covalently with phosphate. (Gene Ontology, GO_0042301)

Link: http://amigo.geneontology.org/amigo/term/GO:0042301
Set type: molecular function

Genes (12):
- G6PC1 (glucose-6-phosphatase catalytic subunit 1)
- RPH3A (rabphilin 3A)
- PNP (purine nucleoside phosphorylase)
- MTHFD2 (methylenetetrahydrofolate dehydrogenase (NADP+ dependent) 2, methenyltetrahydrofolate cyclohydrolase)
- ADSS1 (adenylosuccinate synthase 1)
- RELA (RELA proto-oncogene, NF-kB subunit)
- SH2B3 (SH2B adaptor protein 3)
- OTC (ornithine transcarbamylase)
- SLC34A2 (solute carrier family 34 member 2)
- CHST14 (carbohydrate sulfotransferase 14)
- GNG12 (G protein subunit gamma 12)
- ADSS2 (adenylosuccinate synthase 2)
